# regulation of Rab protein signal transduction (GO:0032483)

Organism: Rattus norvegicus
Source: miEAA, GO Annotations indirect mature

microRNAs (1):
- rno-miR-292-5p
